Organism: Homo sapiens
Source: Alliance of Genome Resources disease annotations
Evidence codes: IAGP association of genotype and phenotype

Associated genes (1):
- SLC38A3 (solute carrier family 38 member 3): implicated, IAGP

Disease: developmental and epileptic encephalopathy 102
A developmental and epileptic encephalopathy characterized by global developmental delay and severe to profoundly impaired intellectual development with inability to walk or speak that has material basis in homozygous or compound heterozygous mutations in the SLC38A3 gene on chromosome 3p21.
Identifier: DOID:0070388
Synonyms: DEE102; early infantile epileptic encephalopathy 102
Parent terms: is a autosomal recessive disease; is a developmental and epileptic encephalopathy
